# regulation of rhodopsin gene expression (GO:0007468)

Organism: Drosophila melanogaster
Source: FlyEnrichr library GO Biological Process GeneRIF
Set type: genes linked to the term through PubMed papers that mention both

Genes (13):
44227, Actbeta, dpp, elB, Fmr1, ktub, ninaE, noc, oc, Pph13, Rh5, Rh6, TrpA1
